Set: GOBP_NEGATIVE_REGULATION_OF_CYTOPLASMIC_TRANSLATIONAL_INITIATION
Species: Homo sapiens
Database: MSigDB 2026.2.Hs, GO biological process
Description: negative regulation of cytoplasmic translational initiation
Exact source: GO:1904689

Members (5):
- EPRS1 (glutamyl-prolyl-tRNA synthetase 1)
- GAPDH (glyceraldehyde-3-phosphate dehydrogenase)
- HHEX (hematopoietically expressed homeobox)
- RPL13A (ribosomal protein L13a)
- SYNCRIP (synaptotagmin binding cytoplasmic RNA interacting protein)
